abnormal blood coagulation
Mus musculus, Mouse Genome Informatics, Mammalian Phenotype annotations of single-gene genotypes

altered ability or inability of the blood to clot

Identifier: MP:0002551
Synonyms: abnormal clotting; haematology: abnormal blood coagulation; hematology: abnormal blood coagulation
Parent terms: is a abnormal hemostasis
Child terms with annotated genes: abnormal thrombolysis (9); abnormal thrombosis (104); abnormal platelet physiology (111); increased bleeding time (89); decreased bleeding time (16); abnormal prothrombin time (7); abnormal partial thromboplastin time (16); impaired blood coagulation (5); hypercoagulability (1)

Genes whose perturbation gives this phenotype (56):
- Adamts13 (ADAM metallopeptidase with thrombospondin type 1 motif 13): Adamts13<tm1Myta>/Adamts13<tm1Myta> PMID:16368888
- Anxa2 (annexin A2): Anxa2<tm1Kah>/Anxa2<tm1Kah> PMID:14702107
- Ap3b1 (adaptor-related protein complex 3, beta 1 subunit): Ap3b1<pe>/Ap3b1<pe> PMID:6696991
- C3 (complement component 3): C3<tm1Crr>/C3<tm1Crr> PMID:9409643
- C4b (complement C4B): C4b<tm1Crr>/C4b<tm1Crr> PMID:9409643
- Capn1 (calpain 1): Capn1<tm1Ahc>/Capn1<tm1Ahc> PMID:11238954
- Cd40lg (CD40 ligand): Cd40lg<tm1Imx>/Cd40lg<tm1Imx> PMID:11875495
- Cfh (complement component factor h): Cfh<tm1.1Song>/Cfh<tm1.1Song> PMID:28057640
- Cpb2 (carboxypeptidase B2): Cpb2<tm1Efp>/Cpb2<tm1Efp> PMID:12417566; Cpb2<tm1Mng>/Cpb2<tm1Mng> PMID:11781355
- Emilin2 (elastin microfibril interfacer 2): Emilin2<tm1.2Jhp>/Emilin2<tm1.2Jhp> PMID:25658937
- F13a1 (coagulation factor XIII, A1 subunit): F13a1<tm1Gdi>/F13a1<tm1Gdi> PMID:12529747
- F2 (coagulation factor II): F2<tm1Jld>/F2<tm1Sjd> PMID:18927430
- F3 (coagulation factor III, tissue factor): F3<tm1Dwr>/F3<+> PMID:15961065; F3<tm1.1Dwr>/F3<tm1.1Dwr> PMID:15215187; F3<tm1Jld>/F3<+> PMID:8692802; 1 more
- F5 (coagulation factor V): F5<tm2Dgi>/F5<tm2Dgi> PMID:11110695; F5<tm2Dgi>/F5<+> PMID:11110695
- F7 (coagulation factor VII): F7<tm1(tTA,tetO-F7)Edr>/F7<tm1(tTA,tetO-F7)Edr> PMID:16268461
- F8 (coagulation factor VIII): F8<tm1Kaz>/F8<tm1Kaz> PMID:8896409; F8<tm1Kaz>/Y PMID:7647782; F8<tm2Kaz>/Y PMID:7647782; 1 more
- F9 (coagulation factor IX): F9<tm1Emg>/F9<+> PMID:9639513; F9<tm1Ver>/F9<tm1Ver> PMID:9326649; F9<tm1Dws>/Y PMID:9354664; 5 more
- Fga (fibrinogen alpha chain): Fga<tm1Jld>/Fga<tm1Jld> PMID:8929539; Fga<tm1Jld>/Fga<tm1Jld> PMID:10930441
- Fgg (fibrinogen gamma chain): Fgg<tm1Fjc>/Fgg<tm1Fjc> PMID:10980108; Fgg<tm1Lord>/Fgg<tm1Lord> PMID:15304068; Fgg<tm1Lord>/Fgg<+> PMID:15304068
- Fgl2 (fibrinogen-like protein 2): Fgl2<tm1Pam>/Fgl2<tm1Pam> PMID:12840059
- Gata3 (GATA binding protein 3): Gata3<tm1Jeng>/Gata3<tm1Jeng> PMID:7550312
- Gnaq (guanine nucleotide binding protein, alpha q polypeptide): Gnaq<tm2.1Soff>/Gnaq<tm2.1Soff> PMID:11689889
- Gp6 (glycoprotein 6 platelet): Gp6<tm1Ware>/Gp6<tm1Ware> PMID:12738669; Gp6<tm1Beni>/Gp6<tm1Beni> PMID:23448972
- Grip1 (glutamate receptor interacting protein 1): Grip1<eb>/Grip1<eb> PMID:10974668
- hlb258: hlb258/?
- Hps3 (HPS3, biogenesis of lysosomal organelles complex 2 subunit 1): Hps3<coa-6J>/Hps3<coa-6J>
- Inpp5d (inositol polyphosphate-5-phosphatase D): Inpp5d<tm1Dmt>/Inpp5d<tm1Dmt> PMID:17347685
- Itga2b (integrin alpha 2b): Itga2b<tm1Tlr>/Itga2b<tm1Tlr> PMID:10942384
- Itgb3 (integrin beta 3): Itgb3<tm1Drp>/Itgb3<tm1Drp> PMID:10548108
- Kng1 (kininogen 1): Kng1<tm1Krmc>/Kng1<tm1Krmc> PMID:18000168
- Mcpt4 (mast cell protease 4): Mcpt4<tm1Mabr>/Mcpt4<tm1Mabr> PMID:12900518
- Myh9 (myosin, heavy polypeptide 9, non-muscle): Myh9<tm6.1(EGFP/MYH9*)Rsad>/Myh9<+> PMID:21908426
- Nos2 (nitric oxide synthase 2, inducible): Nos2<tm1Lau>/Nos2<tm1Lau> PMID:14617760
- Plg (plasminogen): Plg<tm1Dco>/Plg<tm1Dco> PMID:12417566; Plg<tm1Dco>/Plg<+> PMID:12417566; Plg<tm1Dco>/Plg<tm1Dco> PMID:7586361; 1 more
- Prdx6 (peroxiredoxin 6): Prdx6<tm1Pgn>/Prdx6<tm1Pgn> PMID:12732627
- Proc (protein C): Proc<tm1Fjc>/Proc<tm1Fjc> PMID:9788960
- Procr (protein C receptor, endothelial): Procr<tm1Cte>/Procr<tm1Cte> PMID:12218060; Procr<tm1Cte>/Procr<+> PMID:17023579
- Pros1 (protein S (alpha)): Pros1<tm1.2Grl>/Pros1<tm1.2Grl> PMID:19729839
- Ptgir (prostaglandin I receptor (IP)): Ptgir<tm1Sna>/Ptgir<tm1Sna> PMID:9262402
- Ptgs1 (prostaglandin-endoperoxide synthase 1): Ptgs1<tm1Unc>/Ptgs1<tm1Unc> PMID:8521478
- Ptgs2 (prostaglandin-endoperoxide synthase 2): Ptgs2<tm1Fun>/Ptgs2<tm1Fun> PMID:16614756
- Rab27b (RAB27B, member RAS oncogene family): Rab27b<tm1.2Seab>/Rab27b<tm1.2Seab> PMID:17384153
- Rnase1 (ribonuclease, RNase A family, 1 (pancreatic)): Rnase1<tm1.2Rtrs>/Rnase1<tm1.2Rtrs> PMID:31053653
- Selp (selectin, platelet): Selp<tm2Hyn>/Selp<tm2Hyn> PMID:11095738
- Serpinc1 (serine (or cysteine) peptidase inhibitor, clade C (antithrombin), member 1): Serpinc1<tm1Dwr>/Serpinc1<tm1Dwr> PMID:14592998
- Serpinf2 (serine (or cysteine) peptidase inhibitor, clade F, member 2): Serpinf2<tm1Hrl>/Serpinf2<tm1Hrl> PMID:10090937
- Slc9a8 (solute carrier family 9 (sodium/hydrogen exchanger), member 8): Slc9a8<Gt(YHB273)Byg>/Slc9a8<Gt(YHB273)Byg> PMID:22575219
- Tbp (TATA box binding protein): Tbp<tm1.1Ees>/Tbp<tm1.1Ees> PMID:12150996
- Tfpi (tissue factor pathway inhibitor): Tfpi<tm1Gjb>/Tfpi<tm1Gjb> PMID:9819035
- Thbd (thrombomodulin): Thbd<tm1Wlr>/Thbd<tm2Rdr> PMID:11557684; Thbd<tm1Wlr>/Thbd<tm1Wlr> PMID:11557684
- Vkorc1 (vitamin K epoxide reductase complex, subunit 1): Vkorc1<L128S>/Vkorc1<L128S> PMID:15879509; Vkorc1<Y139C>/Vkorc1<Y139C> PMID:15879509; Vkorc1<tm1.1Jobg>/Vkorc1<tm1.1Jobg> PMID:19492146
- Vps33a (VPS33A CORVET/HOPS core subunit): Vps33a<bf>/Vps33a<bf> PMID:9585243
- Vtn (vitronectin): Vtn<tm1Dgi>/Vtn<tm1Dgi> PMID:15733060
- Vwf (Von Willebrand factor): Vwf<tm1Wgr>/Vwf<tm1Wgr> PMID:9689113; Vwf<tm1Wgr>/Vwf<+> PMID:9689113; Vwf<tm1.1Vhf>/Vwf<tm1.1Vhf> PMID:30565388; 1 more
- Yod1 (YOD1 deubiquitinase): Yod1<em1Smoc>/Yod1<em1Smoc> PMID:38789414
- Zfp385a (zinc finger protein 385A): Zfp385a<tm1Ber>/Zfp385a<tm1Ber> PMID:11927637

Further genes annotated to more specific terms (182):
Abca1, Abca5, Abcg5, Ache, Ackr3, Adam17, Adora2a, Adtrp, Agbl4, Ahr, Akip1, Alox12, Ank1, Ano6, Anxa7, Ap3d1, Apoe, App, Arhgef3, Asgr1, Babam1, Bak1, Bcl2l1, Bloc1s4, Bloc1s5,
Bloc1s6, Bmal1, Cd151, Cd36, Cd40, Cd47, Cd59b, Clec1b, Clic1, Ctsd, Dock7, Dtnbp1, E2f3, Emilin1, Entpd1, Epcam, Etv6, F10, F11, F12, F13b, F2rl2, F2rl3, Fads2, Fbln5,
Fbn1, Fcer1a, Fcer1g, Fermt3, Flna, Foxp3, Fshr, Fundc2, Galnt1, Gas2l3, Gas6, Gdf15, Gm41610, Gnaz, Golm1, Gp1ba, Gp1bb, Gp5, Gpx1, Gpx3, Gsn, Gucy1a1, Gucy1b1, Hmox1, Hps1,
Hps4, Hps5, Hrg, Itga2, Itgb1, Jup, Kit, Klkb1, Lat, Lcp2, Lnpk, Ly6a, Lyst, Mertk, Mfap2, Mfng, Mgat2, Mgat4b, Mink1, Mir1a-2, Mitf, Mmrn1, Mpig6b, Mpl, Myh6,
Nbeal2, Nexn, Nos3, Notch3, Nt5e, Or2l13b, Orai1, P2ry1, P2ry12, P3h2, Papss2, Pdgfrb, Pdlim1, Pdlim7, Pear1, Pex1, Pf4, Pik3c2a, Pik3cb, Pik3cd, Pik3cg, Plat, Plau, Plcg2, Pld1,
Plek, Ppp1r13l, Prkcq, Proz, Ptger3, Ptpn9, Pttg1, Rab27a, Rabggta, Ranbp10, Rap1b, Rasa3, Rasgrp2, Rgs18, Rhbdf1, Scube1, Sell, Selplg, Sema3a, Septin5, Serpina10, Serpind1, Slc7a11, Slfn14, Slpi,
Smad6, Spta1, Sptb, St3gal2, St3gal4, Stim1, Sting1, Stx8, Stxbp5l, Sult1e1, Svil, Tbxa2r, Tbxas1, Tec, Tgfb1, Thbs2, Thop1, Tmem163, Treml1, Trex1, Tspan18, Tubb1, Tusc2, Txnip, Tyrp1,
Unc13d, urehr1, Vamp3, Vamp8, Vasp, Wdr1, Wrn
